Organism: Gallus gallus
Source: Gene Ontology annotations
Aspect: biological process
Evidence codes: IEA electronic annotation

Genes annotated directly: involved in, IEA (7):
- ARF6 (ADP ribosylation factor 6)
- ECT2 (epithelial cell transforming 2)
- EXOC7 (exocyst complex component 7)
- KIF20B (kinesin family member 20B)
- NUP62CL (nucleoporin 62 C-terminal like)
- RAB11A (RAB11A, member RAS oncogene family)
- RAB11FIP3 (RAB11 family interacting protein 3)

GO term: positive regulation of mitotic cytokinetic process
Any process that activates or increases the frequency, rate or extent of mitotic cytokinetic process.
Identifier: GO:1903438
Synonyms: up regulation of mitotic cytokinetic process; up-regulation of mitotic cytokinetic process; upregulation of mitotic cytokinetic process
Parent terms: is a regulation of mitotic cytokinetic process; is a positive regulation of mitotic cytokinesis
Regulates: positively regulates mitotic cytokinetic process
